# UDP-glucosylation

Organism: Danio rerio
Source: Gene Ontology annotations
Aspect: biological process
Evidence codes: IEA electronic annotation

The covalent attachment of a UDP-glucose residue to a substrate molecule.

Genes annotated directly (2):
- uggt1 (UDP-glucose glycoprotein glucosyltransferase 1): involved in, IEA
- uggt2 (UDP-glucose glycoprotein glucosyltransferase 2): involved in, IEA

Identifier: GO:0097359
Parent terms: is a UDP-alpha-D-glucose metabolic process
